11965276-Table1
Homo sapiens, Harmonizome dataset GeneSigDB Published Gene Signatures

Study: PMID:11965276
Link: http://genesigdb.org/genesigdb/signaturedetail.jsp?signatureId=11965276-Table1
Set type: PubMedID
Association: gene-PubMedID associations by PubMedID of publication reporting gene signature
Measurement: association by data aggregation

Genes (26):
- MYH11 (myosin heavy chain 11)
- ENC1 (ectodermal-neural cortex 1)
- BMP7 (bone morphogenetic protein 7)
- BMP2 (bone morphogenetic protein 2)
- ABCC4 (ATP binding cassette subfamily C member 4 (PEL blood group))
- SSX4 (SSX family member 4)
- SPRY4 (sprouty RTK signaling antagonist 4)
- TGFB2 (transforming growth factor beta 2)
- CRABP1 (cellular retinoic acid binding protein 1)
- KIT (KIT proto-oncogene, receptor tyrosine kinase)
- SPRY1 (sprouty RTK signaling antagonist 1)
- IRX5 (iroquois homeobox 5)
- GUCY1A1 (guanylate cyclase 1 soluble subunit alpha 1)
- LMOD1 (leiomodin 1)
- EGFR (epidermal growth factor receptor)
- MYO6 (myosin VI)
- SGCA (sarcoglycan alpha)
- RARG (retinoic acid receptor gamma)
- ABCB1 (ATP binding cassette subfamily B member 1)
- ACTA2 (actin alpha 2, smooth muscle)
- ACTG2 (actin gamma 2, smooth muscle)
- SYNJ1 (synaptojanin 1)
- PTP4A3 (protein tyrosine phosphatase 4A3)
- SSX3 (SSX family member 3)
- MSX2 (msh homeobox 2)
- MYLK (myosin light chain kinase)
